Organism: Homo sapiens
Source: Harmonizome dataset ENCODE Transcription Factor Binding Site Profiles
Set type: transcription factor binding site profile
Association: gene-transcription factor binding site profile associations by binding of transcription factor near transcription start site of gene in cell line
Measurement: transcription factor DNA-binding by ChIP-seq

Genes (286):
FBXO21 MIR24-2 MIR4469 CIB3 BASP1 IQCH TRIQK KCNK6 KRT8 MACC1 TJP1 TMOD3 ESRP1 LOC374443 CCDC159 FKBP4 USPL1 ADARB1 KRT18 FOXK1 BNC1 LSMEM1 PTH1R PKD2L2 ME3
IRF2BPL KEAP1 MCRIP2 LOC100506746 NFATC4 AAGAB TDRD5 MIR203B TCHHL1 HEATR5A FMN1 SYCP2 DMPK MARK3 HSPE1 HES1 WBP4 BASP1-AS1 ABCC11 MISP DUSP1 SERPINA1 NAB2 MIR3193 AKAP1
FBXL17 EPS8 SGK3 SSR4P1 LINC00511 ATG14 VANGL2 MIR203A RBL2 GARS1 BTG1 SALL4 FOXA1 VTA1 XPO1 PRSS27 KAT6A ZNF341 GCOM1 SLC44A1 BCL9L RBM47 NAMPT KRT13 RARA
TOB1 SLC25A45 FREM2 GNB2 PPP1R37 LRPPRC XKR7 ZNF185 DNAJC5B SNORA13 FAM217B AMOTL2 MIR27A EPB41L4A-AS1 PNRC1 CDCA7L CALM1 GREB1 PSMC3 MYZAP DDX59 TST GIPC1 STAT1 LOC647323
C1QTNF6 IKBKG TAX1BP1 PA2G4P4 DOK7 SERPINA3 MIR3150B IGFBP6 MALAT1 CLTB KIAA1586 GRHL1 GPSM1 CYP1B1 HMGA1P7 MIR548O2 SP3 PDZK1 FXYD3 PEX13 ESR1 AKIRIN1 C17orf75 LOC100130264 AGR3
KRTAP3-1 TCIRG1 NOP14-AS1 HSPE1-MOB4 KLF10 CCN5 KLK6 GSE1 RDX TESMIN STC2 GRAMD1A TPD52L1 ZNF750 FAM43A CHPT1 SLC25A36 SYP LNPEP ANKRD2 MAT1A SSBP2 SIK1 MIR1538 ZNRF1
RHOBTB3 NFE2L2 MIR23AHG TFF1 FBXO27 B3GNT6 ANKRD50 LINC00862 TARP TAGLN2 MIR4651 FBP1 STAT3 MS4A7 TMEM105 MIR4530 KCTD11 LINC00208 SEMA3B JUNB PUS10 PIK3R3 SKIL SNORA11B TDRD12
HEBP2 KCNG3 ADAMTSL5 IGSF9 DCAF4 SYT8 NRF1 ZBTB7B AFF4 CST6 CTDSP2 TIPARP AFF1 POR TIPARP-AS1 SETD1A NFAT5 GPRC5A OVOL2 MBD3 ATOSA PURB STARD7 CD55 SEMA3C
IL24 MIR4429 MYO6 VPS26C MICOS10 PTPRE TBL1X CRKL SHCBP1L LOC100288748 ZFAND3 RMND5B MICOS10-NBL1 ANKRD1 RNF223 MTCH1 FRMD6-AS1 ZNF700 NEFH SHISA9 NR2F2 HSPD1 NT5DC3 TBC1D19 KDM4B
MIR4492 GPNMB FILIP1L SRI FER1L4 TDRD9 TMEM263 LAMC1 MIDEAS MIR4472-2 ID1 UBE2B BATF IVNS1ABP MPST DKFZP434A062 KRT10-AS1 BARHL1 LOC399715 CUEDC1 ZSWIM6 CCND1 TNFSF15 BZW1 MYL12B
ESRP2 ISG20 HNRNPA0 SMARCD2 PRSS22 CAP2 NEAT1 MIR23A LRRC58 USP31 LOC100130880 NFYB LOC344967 LOC100128361 MYPN MAZ WAC ITGB2 CTNNA1 SPTSSB RNF19A MUC5B ELF3 LINC01555 CCDC88C
DSCAM-AS1 N4BP2 TMEM205 SLC25A24 MIR4669 TMPRSS11F MIR326 BRPF1 MOB4 SLC37A3 TUBB2B

Set: EP300_MCF-7_hg19_1
